GO term: L-glutamine catabolic process
Species: Saccharomyces cerevisiae S288C
Database: Gene Ontology annotations
Description: The chemical reactions and pathways resulting in the breakdown of L-glutamine.
Identifier: GO:0006543
Synonyms: glutamine breakdown; glutamine catabolism; glutamine degradation
Parent terms: is a L-glutamine metabolic process; is a amino acid catabolic process; is a proteinogenic amino acid catabolic process
Aspect: biological process
Evidence codes: IDA direct assay

Genes annotated directly (2):
- SNO1 (putative pyridoxal 5'-phosphate synthase): involved in, IDA PMID:14764090
- SNZ1 (pyridoxine biosynthesis protein SNZ1): involved in, IDA PMID:14764090

Complexes and other annotated entities (1):
- SNO1-SNZ1 pyridoxal 5'-phosphate synthase complex: involved in, IDA PMID:14764090
